MFSD9
Homo sapiens, miEAA, miRTarBase mature

microRNAs (61):
hsa-miR-125a-5p hsa-miR-548ae-5p hsa-miR-6751-3p hsa-miR-577 hsa-miR-548aq-5p hsa-miR-548d-5p hsa-miR-6074 hsa-miR-587 hsa-miR-548y hsa-miR-7-5p hsa-miR-4311 hsa-miR-5186 hsa-miR-548au-5p hsa-miR-345-3p hsa-miR-548ab hsa-miR-548j-5p hsa-miR-615-3p hsa-miR-3190-5p hsa-miR-3617-5p hsa-miR-1276 hsa-miR-6859-5p hsa-miR-8054 hsa-miR-4732-3p hsa-miR-548ay-5p hsa-miR-548ap-5p
hsa-miR-5006-3p hsa-miR-3125 hsa-miR-548as-5p hsa-miR-548c-5p hsa-miR-3916 hsa-miR-125b-5p hsa-miR-26b-5p hsa-miR-1199-5p hsa-miR-4319 hsa-miR-142-5p hsa-miR-548ak hsa-miR-4755-5p hsa-miR-548av-5p hsa-miR-548k hsa-miR-548ar-5p hsa-miR-583 hsa-miR-5590-3p hsa-miR-559 hsa-miR-548a-5p hsa-miR-548b-5p hsa-miR-6807-5p hsa-miR-548h-5p hsa-miR-548o-5p hsa-miR-4446-5p hsa-miR-670-5p
hsa-miR-4650-5p hsa-miR-4324 hsa-miR-548ad-5p hsa-miR-641 hsa-miR-548l hsa-miR-4775 hsa-miR-548bb-5p hsa-miR-548i hsa-miR-548am-5p hsa-miR-548w hsa-miR-4468
